Organism: Homo sapiens
Source: Harmonizome dataset GO Biological Process Annotations 2025
Set type: biological process
Association: gene-biological process associations from curated gene annotations
Measurement: association by literature curation

Genes (7):
- TBCE (tubulin folding cofactor E)
- TBCD (tubulin folding cofactor D)
- TBCC (tubulin folding cofactor C)
- TBCA (tubulin folding cofactor A)
- TBCEL (tubulin folding cofactor E like)
- VBP1 (VHL binding protein 1)
- TCP1 (t-complex 1)

Gene set: tubulin complex assembly
The aggregation and bonding together of alpha- and beta-tubulin to form a tubulin heterodimer. (Gene Ontology, GO_0007021)
Link: http://amigo.geneontology.org/amigo/term/GO:0007021
